microRNA set: polynucleotide 5'-hydroxyl-kinase activity
Species: Mus musculus
Database: miEAA, miRPathDB GO Molecular function mature

microRNAs (1):
- mmu-miR-874-3p
